# BAT3 complex binding

Organism: Rattus norvegicus
Source: Gene Ontology annotations
Aspect: molecular function
Evidence codes: IEA electronic annotation; ISO sequence orthology

Binding to a BAT3 complex.

Genes annotated directly (4):
- Sgta (small glutamine rich tetratricopeptide repeat co-chaperone alpha): enables, ISO
- Vcp (valosin-containing protein): enables, IEA; ISO
- Usp13 (ubiquitin specific peptidase 13): enables, ISO
- Amfr (autocrine motility factor receptor): enables, IEA; ISO

Identifier: GO:1904288
Synonyms: Bag6 complex binding; BAG6-UBL4A-TRC35 complex binding
Parent terms: is a protein-containing complex binding
